Term: serum
Species: Mus musculus
Database: TISSUES (Jensen lab), knowledge channel; confidence from 1 to 5
Description: 1: The watery portion of an animal fluid remaining after coagulation: a (1): blood serum (2): antiserum b: whey c: a normal or pathological serous fluid (as in a blister). 2: The watery part of a plant fluid.
Identifier: BTO:0001239
Parent terms: part of hematopoietic system
Aspect: BrendaTissueOBO

Genes annotated directly (2):
- Kng1 (kininogen 1): confidence 4, UniProtKB-RC
- Ang (angiogenin, ribonuclease, RNase A family, 5): confidence 4, UniProtKB-RC
